# allyl-alcohol dehydrogenase activity

Organism: Homo sapiens
Source: Gene Ontology annotations
Aspect: molecular function
Evidence codes: EXP inferred from experiment; IEA electronic annotation

Catalysis of the reaction: allyl alcohol + NADP+ = acrolein + H+ + NADPH.

Genes annotated directly (4):
- AKR1A1 (aldo-keto reductase family 1 member A1): enables, EXP PMID:10510318; IEA
- AKR1B1 (aldo-keto reductase family 1 member B): enables, EXP PMID:10510318; EXP PMID:21329684; IEA
- AKR1B10 (aldo-keto reductase family 1 member B10): enables, EXP PMID:19563777; IEA
- AKR1B15 (aldo-keto reductase family 1 member B15): enables, EXP PMID:26222439; IEA

Identifier: GO:0047655
Parent terms: is a oxidoreductase activity, acting on the CH-OH group of donors, NAD or NADP as acceptor
